Organism: Homo sapiens
Source: DSigDB
Evidence: kinase inhibitor profiling, Roche panel

Targets (1):
- CSNK1D (casein kinase 1 delta): Ki 7.94328 nM

Compound: Kinome_727
